Organism: Homo sapiens
Source: Rat Genome Database disease ontology annotations
Evidence codes: EXP inferred from experiment; IAGP association of genotype and phenotype

Genes annotated directly (1):
- SH3KBP1 (SH3 domain containing kinase binding protein 1): EXP from CTD; IAGP from ClinVar; IAGP from OMIM; 2 more

Disease: immunodeficiency 61
A B cell deficiency characterized by onset in early childhood of recurrent infections due to an intrinsic defect in the ability of B cells to produce antibodies that has material basis in hemizygous mutation in the SH3KBP1 gene on chromosome Xp22.12.
Identifier: DOID:0111999
Synonyms: AGMX2; IMD61; SH3KBP1-RELATED CONDITION; XLA2; X-linked agammaglobulinemia type 2
Parent terms: is a autosomal recessive disease; is a X-linked agammaglobulinemia; is a B cell deficiency
